Organism: Sus scrofa
Source: miEAA, miRBase Chromosomes mature

microRNAs (22):
ssc-let-7i-3p, ssc-let-7i-5p, ssc-miR-1249, ssc-miR-135, ssc-miR-141, ssc-miR-148b-3p, ssc-miR-148b-5p, ssc-miR-196a, ssc-miR-331-3p, ssc-miR-331-5p, ssc-miR-615, ssc-miR-7134-3p, ssc-miR-7134-5p, ssc-miR-7139-3p, ssc-miR-7139-5p, ssc-miR-9790-3p, ssc-miR-9808-3p, ssc-miR-9813-5p, ssc-miR-9819-5p, ssc-miR-9827-5p, ssc-miR-9834-5p, ssc-miR-9852-3p

microRNA set: Chromosome 5
